Disease: hydronephrosis
Species: Rattus norvegicus
Database: Rat Genome Database disease ontology annotations
Description: An urinary system disease that is characterized by swelling of one or both kidneys due to incomplete voiding of urine.
Identifier: DOID:11111
Synonyms: hydronephroses
Parent terms: is a urinary tract obstruction; is a kidney disease
Child terms with annotated genes: congenital anomalies of the kidney and urinary tract 2 (4); Au-Kline Syndrome (4)
Evidence codes: IEP expression pattern; ISO sequence orthology

Genes annotated directly (82):
- Actg2 (actin gamma 2, smooth muscle): ISO from ClinVar PMID:24676022
- Actl6a (actin-like 6A): ISO from ClinVar PMID:25741868
- Agt (angiotensinogen): ISO PMID:12399452 | treatment, ISO PMID:12399452
- Ankrd11 (ankyrin repeat domain 11): ISO from ClinVar PMID:25741868
- Aqp2 (aquaporin 2): ISO PMID:16641094
- Arid1b (AT-rich interaction domain 1B): ISO from ClinVar PMID:25741868
- Arv1 (ARV1 fatty acid homeostasis modulator): ISO from ClinVar PMID:25741868
- Asxl1 (ASXL transcriptional regulator 1): ISO from ClinVar PMID:25741868
- Atp13a2 (ATPase cation transporting 13A2): ISO from ClinVar PMID:25741868
- B3gat3 (beta-1,3-glucuronyltransferase 3): ISO from ClinVar PMID:16815917
- Bmp7 (bone morphogenetic protein 7): ISO from ClinVar PMID:27657687
- Braf (B-Raf proto-oncogene, serine/threonine kinase): ISO from ClinVar PMID:16439621
- Camk2b (calcium/calmodulin-dependent protein kinase II beta): ISO from ClinVar PMID:28492532
- Cdc42 (cell division cycle 42): ISO from ClinVar PMID:25741868
- Clcnkb (chloride voltage-gated channel Kb): ISO from ClinVar PMID:17185149
- Col4a1 (collagen type IV alpha 1 chain): ISO from ClinVar PMID:17078022
- Crebbp (CREB binding lysine acetyltransferase): ISO from ClinVar PMID:16757948
- Csnk2b (casein kinase 2 beta): ISO from ClinVar PMID:25741868
- Ddx3x (DEAD-box helicase 3, X-linked): ISO from ClinVar PMID:25741868
- Dmd (dystrophin): ISO from ClinVar PMID:25741868
- Ebf3 (EBF transcription factor 3): ISO from ClinVar PMID:25741868
- Egr1 (early growth response 1): ISO from CTD PMID:25015655
- Ercc2 (ERCC excision repair 2, TFIIH core complex helicase subunit): ISO from ClinVar PMID:25741868
- Fbn1 (fibrillin 1): ISO PMID:15277214
- Fgd1 (FYVE, RhoGEF and PH domain containing 1): ISO from ClinVar PMID:14560308
- Fgfr2 (fibroblast growth factor receptor 2): ISO from ClinVar PMID:10067911
- Flna (filamin A): ISO from ClinVar PMID:28492532
- Foxp1 (forkhead box P1): ISO from ClinVar PMID:28492532
- Frrs1l (ferric-chelate reductase 1-like): ISO from ClinVar PMID:23056405
- Gabrb2 (gamma-aminobutyric acid type A receptor subunit beta 2): ISO from ClinVar PMID:25741868
- Gli3 (GLI family zinc finger 3): ISO from ClinVar PMID:25741868
- Gnas (GNAS complex locus): ISO from ClinVar PMID:11784876
- Gnb2 (G protein subunit beta 2): ISO from ClinVar PMID:25741868
- Havcr1 (hepatitis A virus cellular receptor 1): ISO PMID:21279810
- Hoxa11 (homeobox A11): ISO from ClinVar PMID:35253374
- Idh2 (isocitrate dehydrogenase (NADP(+)) 2): ISO from ClinVar PMID:20171147; ISO from CTD PMID:27469509
- Il1b (interleukin 1 beta): IEP PMID:22150692
- Itpr1 (inositol 1,4,5-trisphosphate receptor, type 1): ISO from ClinVar PMID:28492532
- Kat6b (lysine acetyltransferase 6B): ISO from ClinVar PMID:22265014
- Klhl40 (kelch-like family member 40): ISO from ClinVar PMID:23746549
- Kmt2a (lysine methyltransferase 2A): ISO from ClinVar PMID:22795537
- Lama1 (laminin subunit alpha 1): ISO from ClinVar PMID:28492532
- Lcn2 (lipocalin 2): ISO PMID:21279810
- Lrp5 (LDL receptor related protein 5): ISO from ClinVar PMID:25741868
- Ltbp4 (latent transforming growth factor beta binding protein 4): ISO from ClinVar PMID:19836010
- Magel2 (MAGE family member L2): ISO from ClinVar PMID:25473036
- Man2b1 (mannosidase, alpha, class 2B, member 1): ISO from ClinVar PMID:16199547
- Map2k2 (mitogen activated protein kinase kinase 2): ISO from ClinVar PMID:17366577
- Med12 (mediator complex subunit 12): ISO from ClinVar PMID:25741868
- Med13l (mediator complex subunit 13L): ISO from ClinVar PMID:25741868
- mt-Nd5 (NADH dehydrogenase 5, mitochondrial): ISO from ClinVar PMID:18977334
- Naa15 (N(alpha)-acetyltransferase 15, NatA auxiliary subunit): ISO from ClinVar PMID:25741868
- Nf1 (neurofibromin 1): ISO from ClinVar PMID:11292340
- Notch2 (notch receptor 2): ISO from ClinVar PMID:21378985
- Otoa (otoancorin): ISO from ClinVar PMID:28492532
- Pcgf2 (polycomb group ring finger 2): ISO from ClinVar PMID:25533962
- Pdcd1 (programmed cell death 1): ISO PMID:16352741
- Pdcd10 (programmed cell death 10): ISO from ClinVar PMID:24689081
- Pigq (phosphatidylinositol glycan anchor biosynthesis, class Q): ISO from ClinVar PMID:16199547
- Pik3ca (phosphatidylinositol-4,5-bisphosphate 3-kinase, catalytic subunit alpha): ISO from ClinVar PMID:22209294
- Pms2 (PMS1 homolog 2, mismatch repair system component): ISO from ClinVar PMID:21376568
- Ptger1 (prostaglandin E receptor 1): ISO from CTD PMID:30641090
- Ptges (prostaglandin E synthase): ISO from CTD PMID:22430074
- Ptgs2 (prostaglandin-endoperoxide synthase 2): ISO from CTD PMID:22430074
- Ptpn11 (protein tyrosine phosphatase, non-receptor type 11): ISO from ClinVar PMID:11704759
- Rere (arginine-glutamic acid dipeptide repeats): ISO from ClinVar PMID:25741868
- Rfxank (regulatory factor X-associated ankyrin-containing protein): ISO from ClinVar PMID:10803838
- Robo2 (roundabout guidance receptor 2): ISO from ClinVar PMID:25741868
- Ryr1 (ryanodine receptor 1): ISO from ClinVar PMID:23919265
- Sacs (sacsin molecular chaperone): ISO from ClinVar PMID:25741868
- Setbp1 (SET binding protein 1): ISO from ClinVar PMID:25741868
- Slc2a10 (solute carrier family 2 member 10): ISO from ClinVar PMID:17935213
- Slc34a1 (solute carrier family 34 member 1): ISO PMID:18550648
- Sptan1 (spectrin, alpha, non-erythrocytic 1): ISO from ClinVar PMID:25741868
- Tbx4 (T-box transcription factor 4): ISO from ClinVar PMID:25741868
- Tbxas1 (thromboxane A synthase 1): IEP PMID:9261862
- Tfap2a (transcription factor AP-2 alpha): ISO from ClinVar PMID:21204207
- Tp63 (tumor protein p63): ISO from ClinVar PMID:10535733
- Tsc1 (TSC complex subunit 1): ISO from ClinVar PMID:25741868
- Ugp2 (UDP-glucose pyrophosphorylase 2): ISO from ClinVar PMID:25741868
- Vars2 (valyl-tRNA synthetase 2, mitochondrial): ISO from ClinVar PMID:25741868
- Wdr44 (WD repeat domain 44): ISO from ClinVar PMID:25741868

Genes annotated directly: ISO from ClinVar (13):
Bdp1, Cic, Col2a1, Deaf1, Gabra4, Igdcc4, Kansl1, Kmt5b, Pglyrp3, Sox5, Sptbn4, Tubb5, Ube2a

Further genes annotated to more specific terms (7):
- Vhl (von Hippel-Lindau tumor suppressor)
- Mmp9 (matrix metallopeptidase 9)
- Bmp4 (bone morphogenetic protein 4)
- Tbx18 (T-box transcription factor 18)
- Setd5 (SET domain containing 5)
- Timp1 (TIMP metallopeptidase inhibitor 1)
- Hnrnpk (heterogeneous nuclear ribonucleoprotein K)
